Phenotype: increased fatty acid beta-oxidation
Species: Mus musculus
Database: Mouse Genome Informatics, Mammalian Phenotype annotations of single-gene genotypes
Description: increased rate or incidence of the process that results in the complete oxidation of a long-chain fatty acid, beginning with the addition of coenzyme A to a fatty acid, with successive cycles of reactions during each of which the fatty acid is shortened by a two-carbon fragment removed as acetyl coenzyme A; the cycle continues until only two or three carbons remain (as acetyl-CoA or propionyl-CoA respectively)
Identifier: MP:0014173
Parent terms: is a abnormal fatty acid beta-oxidation

Genes whose perturbation gives this phenotype (4):
- Abhd6 (abhydrolase domain containing 6): Abhd6<tm1a(EUCOMM)Hmgu>/Abhd6<tm1a(EUCOMM)Hmgu> PMID:26997277
- Acacb (acetyl-Coenzyme A carboxylase beta): Acacb<tm1Sjw>/Acacb<tm1Sjw> PMID:11283375
- Eprs1 (glutamyl-prolyl-tRNA synthetase 1): Eprs1<tm1.1Xen>/Eprs1<tm1.1Xen> PMID:28178239
- Etfbkmt (electron transfer flavoprotein beta subunit lysine methyltransferase): Etfbkmt<em1Yshk>/Etfbkmt<em1Yshk> PMID:29352221
